# GOBP_VIRAL_BUDDING_VIA_HOST_ESCRT_COMPLEX

Organism: Mus musculus
Source: MSigDB 2026.2.Mm, GO biological process

viral budding via host ESCRT complex

Members (15):
- Chmp7 (charged multivesicular body protein 7)
- Vps4a (vacuolar protein sorting 4A)
- Vps4b (vacuolar protein sorting 4B)
- Chmp2a (charged multivesicular body protein 2A)
- Vps37c (vacuolar protein sorting 37C)
- Pdcd6ip (programmed cell death 6 interacting protein)
- Tsg101 (tumor susceptibility gene 101)
- Vps37b (vacuolar protein sorting 37B)
- Chmp5 (charged multivesicular body protein 5)
- Chmp2b (charged multivesicular body protein 2B)
- Chmp6 (charged multivesicular body protein 6)
- Chmp1a (charged multivesicular body protein 1A)
- Chmp3 (charged multivesicular body protein 3)
- Chmp4c (charged multivesicular body protein 4C)
- Chmp1b (charged multivesicular body protein 1B)

Exact source: GO:0039702
